Organism: Xenopus laevis
Source: Alliance of Genome Resources disease annotations
Evidence codes: IEA electronic annotation

Associated genes (1):
- rab23.S (RAB23, member RAS oncogene family S homeolog): implicated via orthology, IEA based on RAB23 (Hsa)

Disease: Carpenter syndrome 1
A Carpenter syndrome that has material basis in homozygous mutation in the RAB23 gene on chromosome 6p11.
Identifier: DOID:0061098
Synonyms: CRPT1; RAB23-RELATED CARPENTER SYNDROME
Parent terms: is a autosomal recessive disease; is a Carpenter syndrome
